Hypoxylon pulicicidum: curated Gene Ontology annotations
Source: UniProt-GOA
Evidence codes: ISS sequence or structural similarity

(2E,6E)-farnesyl diphosphate synthase activity (molecular function, GO:0004337)
- ggs1 (Geranylgeranyl pyrophosphate synthase): enables, ISS

dimethylallyltranstransferase activity (molecular function, GO:0004161)
- ggs1: enables, ISS

geranylgeranyl diphosphate synthase activity (molecular function, GO:0004311)
- ggs1: enables, ISS
